# Decreased circulating NT-proANP concentration

Organism: Homo sapiens
Source: Human Phenotype Ontology gene annotations

The concentration of NT-proANP (= N-terminal proatrial natriuretic peptide) in the blood circulation is below the lower limit of normal.

Genes with this phenotype in their diseases (1):
- CORIN (corin, serine peptidase): atrial hypertrophic cardiomyopathy 30 (OMIM:620734, 1/1)

Identifier: HP:6000693
Synonyms: Reduced long-acting natriuretic peptide concentration
Parent terms: is a Abnormal circulating protein concentration
